Organism: Homo sapiens
Source: Gene Ontology annotations
Aspect: molecular function
Evidence codes: IBA biological aspect of ancestor; IEA electronic annotation; IMP mutant phenotype; ISS sequence or structural similarity; NAS non-traceable author statement

Genes annotated directly (1):
- DLST (dihydrolipoamide S-succinyltransferase): enables, IMP PMID:30929736; IEA; ISS; IBA

Complexes and other annotated entities (1):
- Mitochondrial 2-oxoglutarate dehydrogenase complex: enables, NAS PMID:36854377

GO term: dihydrolipoyllysine-residue succinyltransferase activity
Catalysis of the reaction: N(6)-[(R)-dihydrolipoyl]-L-lysyl-[2-oxoglutarate dehydrogenase complex component E2] + succinyl-CoA = N(6)-[(R)-S(8)-succinyldihydrolipoyl]-L-lysyl-[2-oxoglutarate dehydrogenase complex component E2] + CoA.
Identifier: GO:0004149
Synonyms: dihydrolipoamide S-succinyltransferase activity
Parent terms: is a S-succinyltransferase activity; is a catalytic activity, acting on a protein
